CIC (capicua transcriptional repressor)
Homo sapiens, ChEA3 tissue library, lung

Content: genes co-expressed with the factor in samples of this tissue

Co-expressed genes (300):
KMT2B, PRR12, ERF, SYMPK, SEC16A, MEGF8, SAMD4B, SCAF1, ATN1, RAB11FIP3, KDM5C, FBRS, HNRNPUL1, PCNX3, ATXN2L, CIZ1, EP400, ATXN7L3, RAI1, SUPT6H, NCOR2, PRRC2B, GSK3A, CNOT3, KMT2D,
SETD1B, TMEM94, AP3D1, CNOT12, PHRF1, REXO1, SUPT5H, ANKRD52, CDC42BPB, MLLT1, ZNF609, ANAPC2, SRCAP, HNRNPUL2-BSCL2, SLC38A10, SCRIB, TNRC18, MTA1, IQSEC2, WIZ, CEP170B, RABL6, SIPA1L3, AP2A1, HCFC1,
ACIN1, DMPK, USF2, PRRC2A, CAPN15, CUEDC1, ABR, HNRNPL, CCAR2, SF1, ZNF768, MAP3K10, TAOK2, FOXK2, FBXL19, SBF1, INTS1, TBC1D9B, BAG6, RNF40, ARHGAP35, GLIS2, GCN1, SREBF2, CPSF1,
ZBTB7B, POM121, LARP1, CENPB, HIRA, SETD1A, DLG5, ABL1, ZNF865, CPSF7, ZDHHC8, MBD6, RBM10, PAK4, CLPTM1, RNF44, PLCB3, BLTP2, JADE2, TOR4A, PHF2, SBNO2, TSC2, ZNF592, ARHGDIA,
TRRAP, BCL9L, INPPL1, UPF1, PTMS, RUSC2, ULK1, STRN4, TTYH3, PKD1P1, CLCN7, CHD3, NIBAN2, ACTN4, MED25, BAHCC1, CABIN1, RAB35, PPP1R12C, HDAC7, RP11-958N24.1, PRAG1, FBRSL1, MAML1, PKD1,
INF2, ZNF512B, GIGYF1, TFE3, SLC4A2, GNB2, ARHGEF11, VAV2, PRKACA, TBC1D10B, SMARCD1, GBF1, SPINDOC, ZMIZ2, UBA1, NELFB, DOT1L, PKN3, CRAMP1, PI4KA, MGAT4B, ZC3H18, NCKAP5L, ZNF598, FUS,
LAMA5, GNA11, NECTIN2, RP11-1212A22.1, NFE2L1, SOX12, RGP1, PLEC, DHX38, SMCR8, PTOV1, TATDN2, UBQLN4, EXOC7, FAM168A, ZC3H7B, PPP1R26, UBTF, MAST2, KHSRP, AKT2, GIT1, ATP2A2, KCTD15, CCDC97,
MAP7D1, PLEKHM2, FAM219A, MAP3K11, ZNF316, CTDNEP1, REPIN1, CSNK1D, ESRRA, KLC2, GANAB, DMWD, KIFC2, PIP4K2B, MYO1C, ADCY6, HERC2, PRPF8, TBKBP1, PTPN23, HUWE1, TRAF7, ZCCHC14, SENP3, AP2A2,
U2AF2, LSM14B, WDR81, PLXNB2, DAB2IP, MGRN1, SORBS3, ILF3, EIF4G1, ASXL1, AXIN1, KAT2A, MYO18A, TNK2, PLEKHG2, ITGA3, IGF1R, ZSWIM8, USP19, PCGF2, BTBD2, CDC25B, MTOR, CREBBP, KLF16,
LLGL1, SCAP, NLGN2, SKI, DLST, LMTK3, UBE2Z, FAM168B, SH2B1, SIX5, ANKHD1-EIF4EBP3, GAK, PATL1, ZNF282, POM121C, MPRIP, FAAP100, AGRN, EHBP1L1, PTPA, MTSS2, DLG4, KIFC3, PHC1P1, DVL1,
MED12, PELP1, OCRL, YWHAG, BAZ2A, CACNA1H, TEX261, CLASRP, CASKIN2, LMTK2, LASP1, SMG6, P4HB, CTBP1, TMEM250, RUSF1, AKT1, RERE, NUMBL, CDC42EP4, CD99L2, INPP5E, NUMA1, SRRM2, ANO8,
ARHGEF17, ZNF777, CAMSAP1, MAFG, DDX23, SLC2A4RG, MAPKAPK2, PRR22, CTB-50L17.10, SMPD4, PACS1, FLYWCH1, BRPF3, NEURL4, BCAR1, MTA2, RPTOR, UBXN6, TSSK5P, PTBP1, MAPK8IP3, MNT, FOXP4, TNFRSF10B, GOLGA3
